Organism: Drosophila melanogaster
Source: TransmiR v3, ChIP-seq

Level 1: binding at a predicted promoter (1):
dme-mir-10404

Transcription factor: Lam (Lamin)
